Organism: Homo sapiens
Source: Harmonizome dataset Pathway Commons Protein-Protein Interactions
Set type: interacting protein
Association: protein-protein associations from low-throughput or high-throughput protein-protein interaction data
Measurement: association by data aggregation

Genes (1334):
ROCK2 SART3 RBM12 BRIX1 EED CHD8 BID ELAVL1 CAPZB RPL38 SUPT5H CDC27 ENO1 PRPF19 CLIC1 SYMPK HAUS7 BUB1 PSMA3 PNP FEN1 SMARCC1 ARPC4 DDX41 ABT1
RPS3 ERI1 PUF60 VASP GAR1 ADD3 PDCD6IP RPSA PDF CALD1 XPO1 EXOC4 MBNL1 EXOC7 HEXIM1 EEF1D DDX19A RPS23 WAPL SRRM1 CDK12 HARS2 FLNB KIF2C SNU13
BLM SNRNP40 SFPQ DTYMK PSMD12 INTS3 VPS35 DDX23 NARS1 EIF4A3 NFKB2 TLN1 STK24 ALKBH5 PSME3 TRIM28 PHGDH ILF3 COPG2 FLOT1 XPO5 YTHDF2 BUB3 TSLIG3A ALDH18A1
FUBP3 LSM6 FKBP4 EIF3C SDHA NELFB KPNA2 SEPTIN9 CSTF2 PCMT1 MAP7 PRP4K CFL1 STAT5B BUB1B MRPL19 RPS7 KRT10 CHD7 EIF3H SF3B5 CUL1 SGPL1 RPL10 STAB1
RPLP0 RPL14 PSMD2 HNRNPA0 PSMA7 RPS4X SUMO3 RPS14 ARCN1 ITGA4 PPA1 GPS2 CFAP410 RPL22 FERMT1 HSPA12A SF3A3 PCBP1 UBE2Q1 TUBB CTTN ITGA5 PRRC2C SLC25A5 NFATC2IP
SHOC2 PPIA RAB5C TARDBP DECR1 ACO2 H3-4 TAOK1 USP7 ZC3H15 TRIP13 BRD7 AURKB VDAC1 PSMD9 PPP2R1B MIF SMU1 GP1BB ACTC1 HNRNPA3 VRK1 RPS15A ESF1 PRRC2A
YWHAB FLNA FARSB VDAC2 THRAP3 MSH2 NELFE KIF4A HUWE1 DDX3Y MARS1 KRT6A SNRPD1 HIRA RAC1 IGHG1 SNRPD2 DHX9 IST1 DDX5 DIAPH3 SEC61B NOLC1 PLEC MAP2K4
PSMB2 HSPB1 SRP9 DHX38 H3-3A ORC2 COPB2 PABPC4 SCYL2 SRSF9 FANCD2 RPS16 SRSF1 FYTTD1 MORF4L1 YEATS4 ZC3HAV1 DHX15 TRAP1 SART1 DRG1 HIP1 RPS25 TAF12 COPB1
LSM14A HSPA5 ARF4 SMARCD1 TFB2M PSMB6 GEMIN4 LARP1 ERLIN1 KPNB1 PSMC1 SNX3 NPLOC4 NME2 PYCR1 TARS2 LRRC47 COPG1 RPL23 HLTF YBX3 ZRANB2 DARS1 RBM42 USP24
HSP90B1 DNMT1 VPS36 BUD23 ILF2 RFX1 SF3B2 RAD50 EPN1 EIF3B HBG1 CPSF1 SNW1 SEC31A MARCKSL1 G3BP2 PHB2 RAE1 GSDME AP2B1 RAB35 HNRNPU U2AF2 APP NDUFS1
ATRX NPM1 EDC4 LSM14B NONO KPNA1 PRDX1 TOP1 DNAJC13 SUPT4H1 H4C6 PPP2R1A CDK9 HELLS COPA RBM22 GTF2I DNAJC9 PEG10 TAF9 PSMA6 NUF2 INTS8 HBG2 EML4
SRM EIF3K HDAC1 HNRNPK NOB1 PHB1 EPS15 NUP210 TUBGCP2 NUP205 SNRPN GNB3 LUC7L2 GATAD2A NOSIP ASCC3 ALDOA RPS2 RBBP5 AP1B1 PFDN2 H1-4 IMP3 MCM2 HARS1
EHMT1 CSE1L SRP14 RPP38 EXOC1 RPL5 RPS20 LRRC40 COPS3 RPA1 GANAB USP10 CCT2 KRT18 GNAS WRNIP1 KRT1 BUD31 NUP214 NARS2 AP3B1 APBB1IP ANOS1 LAD1 ARL2
PMVK LARS1 HNRNPR EEF1A1 LSM2 PRPF6 DBN1 SDAD1 EWSR1 AUH EIF3G FOXJ3 SF3A1 RUVBL2 UNC45A ACTR3 RIF1 UBL5 CLINT1 SNRPE FASN A1CF PPIL1 ARGLU1 CCNB1
RNF2 AP2M1 TMOD3 PSMA5 CWC15 MRTO4 RANBP2 TRIM25 SSRP1 NRG1 PAK4 MTDH VAPA EHHADH CHMP2A ANXA2 RPS8 RANGAP1 ANAPC1 MDH2 EIF4H CAPRIN1 LUC7L3 MSN IPO9
PRPF31 LYPLA1 TSLIG3B EIF4B SNRPD3 YBX1 ACTR1A TUBA1C RPS11 EIF3L RNF17 RANBP1 ELF2 LRRC1 CAPG CNOT12 PPP1CA RBBP4 PIP4K2A ACIN1 ATIC RPL19 RPL36 KRT19 DEPDC7
UBE2N VTA1 CHMP4B MTREX PELP1 PFN1 SUB1 ITGB1 EIF3D NMT1 CPNE3 SNRNP70 XRN2 NOP9 COBLL1 YWHAE IQGAP1 RPS5 ARHGEF1 RPL7 EIF3M BZW2 PRPF3 KTI12 EEF1E1
DPF2 CCDC97 UTP18 EXOSC5 SRSF2 LMO7 RPS24 ELP1 CAPN1 TOMM34 KRT16 GLRX3 SMARCA2 SRSF7 PUS7 RBM14 DDX39B EPB41L3 PKP3 FMR1 RPL13A PSMB1 TUBB6 BCLAF1 CCT8
KANSL1 CDK1 DMAP1 DDX6 SRSF11 GEMIN6 PTPN23 SETX DOCK2 HIC2 ACLY LRWD1 MRM1 METTL13 DOCK5 H1-10 CPSF4 MLKL ITSN2 DOCK8 NFIC BCL7C FSCN1 RASAL3 DDX55
HNRNPC ESD LSM7 DECR2 DDB1 MAP2K7 DNM1L DKC1 CDC5L POLR2H RFC5 PLK1 CACYBP EEF1B2 SMCHD1 TANC2 KRT9 PSTPIP2 FANCI UPF1 LYZ DNAJC8 PTBP3 MAP2K2 PRKDC
GRB2 CRTAP MYBBP1A GNAI3 SNRPB TTLL12 COPS6 RPP30 TUFM UBAP2L FERMT3 EIF4A2 HNRNPD CCT7 SND1 BZW1 NAA15 RAP1B EXOC5 AFDN H2BC13 ACAT1 PPM1D CSK PPIH
SMN2 PTPN11 PCNT ERAL1 RPL6 RPS13 RPL8 CAPZA1 S100A8 GTF3C1 RPS27 SRP68 KRT8 PDHA1 AKAP8 CCT5 SEC23A EPS15L1 VAMP8 MARCKS AKR7A2 DHX16 CDC16 HNF4A MED16
UCK2 TNPO1 MBD3 HSPA6 RCC1 EIF3I UBE2S CCAR1 EEF2 EPB41L2 BABAM1 ATP5F1B NIPBL TTC9C ANXA11 LDLRAP1 DIS3 RPS18 MPO SNRPG STOM EXOC2 NUDT21 HSPE1 PUS1
ETV6 RFC1 TXN U2SURP THAP1 BTAF1 RAVER1 RECQL FASTKD2 SRP72 PGD WDR33 EPS8L2 RAN NCAPG HNRNPF TUBGCP3 PUM2 CD2AP MTA3 ZC3H4 ADAMTSL4 POLD1 PIN4 SRSF6
SUPT16H ZYX KRT2 SPTBN1 HEXIM2 PRDX6 YTHDF3 RPL27A BOLA2 RPL31 CSNK1A1 TSLIG2 SMC4 GRB7 GRWD1 PPP1CB TUBB1 PFKL AFG2A PIN1 PRMT1 LYPLA2 PUS7L RNF32-DT HP1BP3
KIFBP BAZ1A DNAJC7 SEC31B ACSM3 VPS51 ATAD3A DDX17 RPS21 PEG3 WDR18 ESYT1 EIF4E ZC3HC1 NELFCD PSMD11 ISG15 XRCC1 GTPBP4 SUGT1 PARVB FUBP1 CHCHD3 NDC80 RPS6KB2
HBA2 ANAPC7 RPL35 HNRNPL AK2 LSM1 EXOSC10 CPSF2 PABPC1 CHEK1 TPX2 GCN1 CPSF7 HSD17B4 LRRC59 MRPS9 EHD1 SRI NCAPH SKIC8 PSMC5 HTATSF1 QARS PRCC NUP107
RALY PAXIP1 TUBG1 NR2C2 RPS3A TRIM21 NSF HBE1 RBM19 RPL4 LRPPRC SPTAN1 TRA2B TRUB1 MEPCE PRDX2 LIMS1 TRMT112 SRP19 ADNP RPL26 ANP32B PARVA TRMT61A TJP1
RPS17 CDKN2AIP MAGEE2 EXOSC4 VCL ZBTB7C SDHB PARP1 PAFAH1B3 SPATS2L RECQL5 YES1 RFX5 BYSL VPS33A CAD XRCC6 NAA38 STAG2 ZNF326 HSP90AA1 CAPNS1 NACA CTNNA1 RBM17
POLD3 MTHFD1L UBC PKN2 RPS6KA4 NUP188 MATR3 PIK3R4 MSH6 HBZ NUP153 CDC20 PELO VPS33B HNRNPH3 GNA14 MRPS23 KIF27 DAZAP1 CTSH MYO15B SIN3A ABCF3 GOLGA7 PFKM
RPL17 SMARCA5 RCC2 TRRAP IK CHD4 NQO1 CCNT1 SNRPA NCAPD2 GATAD2B SF1 SRRT UBE2NL DYNC1LI1 HNRNPM DCTN2 ORC3 CSTF3 PHF20 MRPL43 IGF2BP3 IMMT SMARCE1 NUCLEOLIN
NSRP1 ITPK1 RPL26L1 LDHA RARS1 EHD4 PPFIA1 TLN2 CAMK2G TRMT1L SNRNP200 BRD4 DDX18 SEC23B CNOT10 PSMD3 ASPH SRSF3 BRD8 MCM5 C19orf53 BRD2 ENAH ACP1 LDHB
POLR2E ZNF787 MYO18A KHDRBS1 RPL12 PSMC2 TBL1XR1 LMNB1 LIG3 RUVBL1 MELK MACROD1 HADHB AURKA HKDC1 SEPTIN7 DYNC1LI2 DIMT1 PBRM1 NOA1 NAPA FLNC PSMD13 AQR RXRB
TUBA3E SNAPC4 NSUN5 SEM1 INTS1 NAT10 LONP1 KARS1 WDR36 GTF2E1 MEMO1 RTCB STAG1 PRKCI ALYREF DOCK1 MRE11 SMURF2 POLR2C SQSTM1 HEATR1 HSP90AB1 MARK2 KCNAB2 TNFAIP2
DIAPH1 COPS5 MORF4L2 RBM39 CLTC INTS13 THOC2 NF1 ACTB GTF3C5 SF3B3 NUDC RPS19 PUM1 SHMT2 RNMT PRKAG1 POLE RACK1 AIMP1 DNM2 RBM26 NUP93 SNRPC PURA
POLR1C CHCHD1 KDM1A TPR UMPS RBM3 ATP5PO SEH1L DDX39A TTC33 DDX1 POLR3A DPY30 GAPDH TMEM214 RPL7A RPS12 MVP INPPL1 HSPA1B IGF2BP2 MACF1 TMPO KMT2D EIF4A1
CTNND1 RRP12 VCP UHRF1 CPSF3 EIF2S3 GOLGB1 GNB1L RIOK1 SEC24C RPL30 CNBP RACGAP1 ERCC6L CDC73 TFRC VIM ANAPC2 BLVRB GMPS METTL1 SLC2A1 UCHL5 RPS29 UBN1
USP48 MACROH2A1 COASY SSB MYH9 ABCE1 USO1 DHX8 YWHAG EFTUD2 PCF11 EIF3A SNRPA1 HDAC2 RBM7 POLR3E HNRNPA2B1 RFC2 TCP1 ARAP1 RPL11 CCT3 POLDIP3 AFG2B API5
MAGED2 GTF3C2 NXF1 DUS3L TAF5L KIF11 SNRPB2 RPS28 DDOST SMC2 SHC1 CORO1C GALK1 DDX47 ZNF638 CYCS NDUFA2 CTSD OLA1 GPKOW CELF2 TOP2A HDLBP NDUFS3 DNAH1
CDK3 PDLIM7 QKI GSPT1 PKM MYH10 SHROOM3 NIBAN2 PPT1 ARID1A PIK3R2 LSM3 PSMC3 DDX21 SF3B1 POGZ RPL15 UBL4A AIMP2 PDCD6 MLH1 WDR5 NCOR1 STON2 APOE
MCM3 RPL36A UPF2 MPP2 SREK1 UBE2M ATP5F1C TWF1 POP4 RTCA APRT EIF2B4 POLD2 EIF4G1 TBC1D15 RBM45 ARF5 H1-0 PBXIP1 ACTL6A RNF130 RPL23A AGFG1 TARS1 KHSRP
DHX30 PNO1 SLIRP PARP4 PSMC4 SERBP1 GTF3C3 NBN PECR ATP5F1A LMNA CKAP5 RTRAF SNUPN TFAM GTF2B ASNS SUPV3L1 HNRNPLL RCOR1 CBL TRMT6 DDX54 TRIP12 NRF1
NOP56 LUC7L EIF5B POLR3D TUBA4A EIF2D HNRNPH1 TAF15 RAD18 TRMT2A EMD NR2F2 RAP2B MTA2 RPL24 G3BP1 FXR1 XPO6 RBM4 CCT6A PAICS PAK1 PNN EIF3E ANKHD1
THOC1 PSMD1 FBL TUBGCP4 PTBP2 HBS1L PLRG1 RPL13 STMN1 ARPC3 RSL1D1 FHOD1 HNRNPA1 IPO5 DCTN1 RFC3 HNRNPDL CNOT1 U2AF1 SNX2 PI4KA PRPF8 HSPD1 TCERG1 RPL18A
EBNA1BP2 ASF1A IGF2BP1 POLR3C MAPRE1 LGALS1 EIF3F GART SENP3 AP2S1 SRSF4 TUBB4B CCT4 FBXO25 XRCC5 MDN1 ATR SPEN SIRT7 EIF2S1 ARHGEF2 ETF1 PSPC1 EIF2S2 CNOT3
PTBP1 MAP2K3 P3H1 TJP2 PTGES3 ERH STIP1 MAP4K4 NUP37 RPS4Y2 MICU1 USP39 TAGLN2 NR2F6 POLRMT RPS10 UBR4 POLR2A SCAF8 SMC3 PPP1R10 AHNAK MCM7 RBM15 EXOSC6
SCRIB CDC23 SNX12 CIRBP SCAP PWP1 SYK GUF1 SMARCB1 ANXA1 ARFIP1 PSMA1 RPL18 RBBP7 VCAM1 SSUH2 MAP1S RPS6 TSG101 SRRM2 ANLN ACTR2 NACC1 RPL28 MED12
STAT3 ATM RPL10A MAP4 YTHDC2 DDX19B MCM4 PCBP2 GULP1 RBMX INTS12 SYNCRIP INTS6 TTK TFPI PRDX3 PGAM5 NUP155 SMARCAD1 POP5 MYL4 PABPN1 ABCF1 HK2 GTPBP1
CLP1 SMC1A OXSR1 VARS1 CHD1L ADD1 KIDINS220 H1-5 SRP54 MED4 PRPF40A TUBB3 AARS1 SF3B4 ILK MOGS FIP1L1 BCAS2 TYMS IARS1 SMARCC2 NTPCR HMGB1 RAD21 RPL3
ARFGEF2 PICALM CHD3 CSDE1 IPO7 RBM10 EPPK1 CSNK2B PFKP KIF21A CPSF6 DSP CBX3 HMGB2 EXOC3 FUS RAC2 RPS26 YWHAZ HNRNPAB CHERP PSMA4 UBA5 SRSF5 NOC4L
HSPA9 SUMO1 MAD1L1 DDX3X SAR1B PCM1 GTF2E2 HMGB3 TSN YY1 EPRS1 KNL1 RING1 PES1 NSUN2 RFC4 ACTN4 RAB10 DDX46 MRPS12 PRMT5 YLPM1 STRAP TBL2 DYNC1H1
ERCC1 ECT2 DNAJA1 LENG9 PPID HSD17B10 MCM6 RPS9 CNP WIZ RBM27 GEMIN5 ANXA7 GSTK1 YARS1 FAF1 HMGA1 FN1 IGF2R LAS1L RPN1 TOX4 CAND1 GTF3C4 MPHOSPH10
HSPA8 GSTP1 DBR1 EEFSEC GPATCH11 SNRPF EIF4G2 ANKRD17 PDCD10 PSMC6 SARS1 RPL21 PHF5A SSBP1 SFI1 S100A7 CARD10 TIA1 MED12L EMG1 SF3A2 AP2A1 THUMPD1 MTHFD1 CLASP1
CLTA MYL6 ATXN2L NCOR2 DIDO1 HIP1R ATP5ME SDCBP TIAL1

Gene list: DDX42
DEAD (Asp-Glu-Ala-Asp) box helicase 42. This gene encodes a member of the Asp-Glu-Ala-Asp (DEAD) box protein family. Members of this protein family are putative RNA helicases, and are implicated in a number of cellular processes involving alteration of RNA secondary structure such as translation initiation, nuclear and mitochondrial splicing, and ribosome and spliceosome assembly. Members of this family are believed to be involved in embryogenesis, spermatogenesis, and cellular growth and division. Two transcript variants encoding the same protein have been identified for this gene. [provided by RefSeq, Jul 2008] (NCBI Entrez Gene Database, 11325)
Link: http://www.ncbi.nlm.nih.gov/gene/11325
